Organism: Homo sapiens
Source: ChEA3 tissue library, upper GI
Content: genes co-expressed with the factor in samples of this tissue

Co-expressed genes (300):
AL136097.1, LINC02898, ELF2, SLC25A16, PRAMEF14, CCDC200, RP11-306I1.1, ZNF714, C2CD3, RP11-420H19.3, IGHVII-30-43, RP11-404O13.4, CFAP144P1, MCF2L2, C19orf25, POTEB3, FSIP2, FCRL1, AC012671.2, RPS20P24, FAM153A, TMEM45A, KYNU, CFAP54, NOPCHAP1,
OPHN1, SHISA9, SRD5A1, L2HGDH, PPIAL4A, TNFRSF25, RPAP2, PLCH1, TRAPPC3L, CLN5, GPR137C, TRIM72, WDPCP, SLC35E3, CERT1, RP11-241F15.10, FBXO15, ACSM2A, FAM228B, TMEM212, PCDHA4, ZSCAN18, SAG, HLA-DQA1, HELB,
C15orf40, MPV17L, RP3-347M6.1, REL, MAB21L3, KLRD1, CCDC169, FCRL5, CYP46A1, GNRHR2, ADAM32, PARP15, ZNF440, C5AR2, INTU, NXNL2, TRIM73, CFAP74, BTBD1, ADH4, PRSS54, ZNF37BP, FAM238B, BTG3P1, CFAP69,
ZNF791, SPTLC3, ZC3H11D, ADAMTS4, KIAA1328, NXPE3, REXO1L1P, CCDC122, RP11-566K19.12, RILPL1, NEDD4, RPS4XP23, FRK, CYSLTR1, MIPOL1, MOG, FAM106A, FAM120B, C2orf92, CRYBB3, ASB3, GRAMD4P3, XRCC2, TMC2, ZNF224,
RP11-580J4.1, RP11-749H20.3, TTC7B, TFPI, ASTN2, TCAF2, WSB1, CHST12, TBC1D8B, SYTL2, ZKSCAN3, FAM241A, GYG2P1, KIAA0319L, MMS22L, CATSPERG, RP3-455J7.3, LRRC37A7P, RPS10P20, APOBEC3D, RPS6KA5, CLN3, CCDC144A, AC073333.1, ZNF37A,
RP11-570J4.2, CCDC186, ASB4, SPMIP4, CEP43, SCLY, AP002962.1, XAF1, FBXL18, SPIB, PGBD4, SULT1B1, ZNF471, PCDHGB9P, RPL18AP3, GOLGA8G, ORC6, NFX1, SZT2, LCLAT1, ZNF774, SPP2, KPNA5, ZBTB8B, ZNF91,
HTN1, HNRNPA1P54, SGK3, AC010677.5, TBR1, ABCC9, RP11-313J2.1, CT45A8, AF111168.1, SPINK9, HTRA4, CFLAR, TSLIG3C, RP1L1, LILRB4, ATP10B, SPATA6L, CDKL5, RCC2P3, CA5A, ATXN3, RILPL2, MYCBPAP, RP11-286N22.8, RP11-347C12.12,
POTEC, AC131056.6, SFT2D2, ZNF850, SCD5, CACNA1A, PHB1P8, ZNF382, KRT18P35, ADAMTSL3, DELEC1, ACBD7, ZCRB1, LYRM7, OR5A1, AC005255.6, C16orf86, CCL28, OPRD1, ORAI2, RP11-274M17.1, MAP3K7CL, POTEH, HERC2P8, AL023875.1,
C2CD2L, FYB2, OR13C5, CUL4AP1, MX2, TMEM91, GABRA6, NAV3, AC009299.4, PDE3B, BDH1, POFUT4, CT476828.21, CT476828.5, RP11-126M14.1, OR5AM1P, ZNF527, ITK, PSG6, CTB-159G17.4, LRRC69, ZNF556, FTO, FAM221A, POLE4,
KCNV1, RP3-428A13.1, HERC2P5, GJA8, RP11-574M7.1, SAGE1, MGAT4C, AC109486.1, KCNE4, CACNA2D3, UNC5C, TNFRSF13C, TPK1, CACNB4, MTRFR, TMED8, ZNF486, GAPT, MOSPD2, ARHGAP30, FBXO48, USHBP1, GOLGA8EP, RP11-363E6.1, CHKB,
AC009060.1, CTD-2089O24.2, CYP4F9P, RP5-1000K24.2, ORC4, PRDM5, MNX1, SRIP2, ABHD18, DDHD1, TNNT3, RPL5P20, ZNF280D, KRTAP4-11, SLC33A1, EFCAB8, SLC36A2, METTL8, MRPS15P1, GUCA1C, SULT1D1P, AICDA, CSN2, FAM47DP, TPH2,
CDH7, ZNF682, AC017081.1, AC017081.3, RP11-192C21.3, SLFN12L, ZNF445, DAPK2, RP11-483E23.9, RP11-222O23.1, KCNK6, CELA2A, NUP42, HAUS7, RBM22P6, FAM111B, AP000275.65, A1BG, POLR3G, ALG9, RNF125, MTND3P4, ADM2, ZNF493, RP11-639F1.2

Transcription factor: HINFP (histone H4 transcription factor)
